GO term: regulation of enamel mineralization
Species: Rattus norvegicus
Database: Gene Ontology annotations
Description: Any process that modulates the frequency, rate or extent of enamel mineralization, the deposition of calcium salts in tooth enamel.
Identifier: GO:0070173
Parent terms: is a regulation of tooth mineralization
Regulates: regulates enamel mineralization
Child terms with annotated genes: positive regulation of enamel mineralization (6)
Aspect: biological process
Evidence codes: ISO sequence orthology

Genes annotated directly (2):
- Dicer1 (dicer 1 ribonuclease III): acts upstream of or within, ISO
- Dmp1 (dentin matrix acidic phosphoprotein 1): acts upstream of or within, ISO

Further genes annotated to more specific terms (6):
Enam Odaph Amtn Slc4a2 Dspp Cftr
